erythromycin
Homo sapiens, DSigDB

Evidence: approved drug, PubChem bioassay activity

Targets (15):
- CYP3A4 (cytochrome P450 family 3 subfamily A member 4): IC50 0.19 uM; IC50 1.9 uM
- F2RL1 (F2R like trypsin receptor 1)
- DNMT1 (DNA methyltransferase 1)
- CYP2D6 (cytochrome P450 family 2 subfamily D member 6 (gene/pseudogene))
- PLK1 (polo like kinase 1): Potency 21.1923 uM
- CYP1A2 (cytochrome P450 family 1 subfamily A member 2)
- CYP2C19 (cytochrome P450 family 2 subfamily C member 19)
- ALB (albumin): Kd 12.0 uM
- CYP2C9 (cytochrome P450 family 2 subfamily C member 9)
- ESR1 (estrogen receptor 1): Potency 10.5909 uM
- KCNH2 (potassium voltage-gated channel subfamily H member 2): IC50 0.039 uM
- CFTR (CF transmembrane conductance regulator)
- ABCB1 (ATP binding cassette subfamily B member 1)
- MLNR (motilin receptor): EC50 0.05012 uM; EC50 0.63096 uM
- ACP1 (acid phosphatase 1)
